NONHSAG030856
Homo sapiens, miEAA, NPInter mature

microRNAs (57):
- hsa-miR-103a-2-5p
- hsa-miR-106a-3p
- hsa-miR-106b-3p
- hsa-miR-129-5p
- hsa-miR-1306-3p
- hsa-miR-130a-3p
- hsa-miR-132-3p
- hsa-miR-140-3p
- hsa-miR-144-3p
- hsa-miR-146a-3p
- hsa-miR-186-3p
- hsa-miR-18a-3p
- hsa-miR-18b-5p
- hsa-miR-193b-3p
- hsa-miR-199a-5p
- hsa-miR-199b-5p
- hsa-miR-20b-3p
- hsa-miR-212-5p
- hsa-miR-223-3p
- hsa-miR-302a-3p
- hsa-miR-302b-3p
- hsa-miR-302d-3p
- hsa-miR-302e
- hsa-miR-30e-3p
- hsa-miR-3129-5p
- hsa-miR-3184-3p
- hsa-miR-323a-3p
- hsa-miR-329-3p
- hsa-miR-330-3p
- hsa-miR-338-3p
- hsa-miR-339-5p
- hsa-miR-33a-3p
- hsa-miR-33b-3p
- hsa-miR-362-5p
- hsa-miR-372-3p
- hsa-miR-373-3p
- hsa-miR-377-3p
- hsa-miR-379-3p
- hsa-miR-382-5p
- hsa-miR-423-5p
- hsa-miR-4735-5p
- hsa-miR-488-3p
- hsa-miR-489-3p
- hsa-miR-491-3p
- hsa-miR-500b-5p
- hsa-miR-519d-3p
- hsa-miR-520a-5p
- hsa-miR-520b-3p
- hsa-miR-520c-3p
- hsa-miR-520d-5p
- hsa-miR-520e-3p
- hsa-miR-520f-3p
- hsa-miR-526b-3p
- hsa-miR-543
- hsa-miR-6835-3p
- hsa-miR-7-2-3p
- hsa-miR-93-3p
